Organism: Escherichia coli K-12
Source: Gene Ontology annotations
Aspect: biological process
Evidence codes: IEP expression pattern

Genes annotated directly (1):
- rpmE (50S ribosomal subunit protein L31): acts upstream of or within, IEP PMID:32209634

GO term: negative regulation of cytoplasmic translational initiation
Any process that stops, prevents or reduces the frequency, rate or extent of cytoplasmic translational initiation.
Identifier: GO:1904689
Synonyms: down regulation of cytoplasmic translational initiation; down-regulation of cytoplasmic translational initiation; downregulation of cytoplasmic translational initiation
Parent terms: is a negative regulation of translational initiation; is a regulation of cytoplasmic translational initiation
Regulates: negatively regulates cytoplasmic translational initiation
